Organism: Homo sapiens
Source: Harmonizome dataset DisGeNET Gene-Phenotype Associations
Set type: phenotype
Association: gene-phenotype associations curated from genetic association studies
Measurement: genetic association by data aggregation from genome-wide association and other genetic association studies

Genes (12):
ACTB, COL3A1, EFEMP1, ELANE, ELN, FBL, FBLN5, PCDHGA12, PPP1R2C, RPS6KA3, SERPINA1, SMAD3

Gene set: Uterine Prolapse
The presence of prolapse of the uterus. (Human Phenotype Ontology, HP_0000139)
Link: https://www.disgenet.org/browser/0/1/0/C0042140
